Organism: Homo sapiens
Source: GTRD 20.06 (part 5 of 10)
Method: at least one ChIP-seq meta-cluster of the factor in the promoter, -1000 to +100 bp from the transcription start site

Bound genes, continued:
ENSG00000258184 ENSG00000258186 ENSG00000258205 ENSG00000258215 ENSG00000258230 ENSG00000258244 ENSG00000258253 ENSG00000258256 ENSG00000258284 ENSG00000258285 ENSG00000258311 ENSG00000258325 ENSG00000258336 ENSG00000258352 ENSG00000258376 ENSG00000258380 ENSG00000258384 ENSG00000258402 ENSG00000258404 ENSG00000258411 ENSG00000258446 ENSG00000258457 ENSG00000258465 ENSG00000258469 ENSG00000258474
ENSG00000258476 ENSG00000258487 ENSG00000258493 ENSG00000258503 ENSG00000258529 ENSG00000258531 ENSG00000258535 ENSG00000258539 ENSG00000258544 ENSG00000258565 ENSG00000258566 ENSG00000258568 ENSG00000258569 ENSG00000258590 ENSG00000258592 ENSG00000258620 ENSG00000258623 ENSG00000258633 ENSG00000258653 ENSG00000258655 ENSG00000258658 ENSG00000258665 ENSG00000258666 ENSG00000258674 ENSG00000258675
ENSG00000258677 ENSG00000258689 ENSG00000258691 ENSG00000258704 ENSG00000258711 ENSG00000258728 ENSG00000258746 ENSG00000258748 ENSG00000258752 ENSG00000258754 ENSG00000258773 ENSG00000258774 ENSG00000258777 ENSG00000258788 ENSG00000258790 ENSG00000258793 ENSG00000258806 ENSG00000258813 ENSG00000258825 ENSG00000258828 ENSG00000258829 ENSG00000258830 ENSG00000258851 ENSG00000258856 ENSG00000258863
ENSG00000258881 ENSG00000258887 ENSG00000258892 ENSG00000258901 ENSG00000258915 ENSG00000258917 ENSG00000258924 ENSG00000258930 ENSG00000258941 ENSG00000258952 ENSG00000258955 ENSG00000258957 ENSG00000258963 ENSG00000258967 ENSG00000258982 ENSG00000258989 ENSG00000258993 ENSG00000258998 ENSG00000258999 ENSG00000259003 ENSG00000259013 ENSG00000259020 ENSG00000259023 ENSG00000259053 ENSG00000259054
ENSG00000259059 ENSG00000259060 ENSG00000259066 ENSG00000259068 ENSG00000259078 ENSG00000259080 ENSG00000259088 ENSG00000259098 ENSG00000259100 ENSG00000259106 ENSG00000259115 ENSG00000259132 ENSG00000259137 ENSG00000259155 ENSG00000259157 ENSG00000259160 ENSG00000259164 ENSG00000259171 ENSG00000259195 ENSG00000259196 ENSG00000259205 ENSG00000259215 ENSG00000259235 ENSG00000259239 ENSG00000259242
ENSG00000259251 ENSG00000259265 ENSG00000259269 ENSG00000259273 ENSG00000259275 ENSG00000259279 ENSG00000259280 ENSG00000259287 ENSG00000259288 ENSG00000259300 ENSG00000259316 ENSG00000259319 ENSG00000259347 ENSG00000259348 ENSG00000259349 ENSG00000259353 ENSG00000259354 ENSG00000259367 ENSG00000259370 ENSG00000259372 ENSG00000259374 ENSG00000259375 ENSG00000259378 ENSG00000259380 ENSG00000259404
ENSG00000259409 ENSG00000259413 ENSG00000259424 ENSG00000259441 ENSG00000259459 ENSG00000259467 ENSG00000259474 ENSG00000259475 ENSG00000259496 ENSG00000259498 ENSG00000259500 ENSG00000259513 ENSG00000259515 ENSG00000259521 ENSG00000259522 ENSG00000259532 ENSG00000259544 ENSG00000259557 ENSG00000259562 ENSG00000259572 ENSG00000259577 ENSG00000259579 ENSG00000259595 ENSG00000259609 ENSG00000259621
ENSG00000259630 ENSG00000259632 ENSG00000259637 ENSG00000259641 ENSG00000259652 ENSG00000259665 ENSG00000259669 ENSG00000259675 ENSG00000259685 ENSG00000259687 ENSG00000259688 ENSG00000259699 ENSG00000259700 ENSG00000259702 ENSG00000259709 ENSG00000259712 ENSG00000259717 ENSG00000259720 ENSG00000259738 ENSG00000259742 ENSG00000259753 ENSG00000259775 ENSG00000259784 ENSG00000259786 ENSG00000259788
ENSG00000259799 ENSG00000259826 ENSG00000259827 ENSG00000259843 ENSG00000259844 ENSG00000259859 ENSG00000259863 ENSG00000259867 ENSG00000259897 ENSG00000259905 ENSG00000259910 ENSG00000259943 ENSG00000259950 ENSG00000259953 ENSG00000259963 ENSG00000259971 ENSG00000259984 ENSG00000259996 ENSG00000260000 ENSG00000260007 ENSG00000260018 ENSG00000260031 ENSG00000260057 ENSG00000260081 ENSG00000260093
ENSG00000260101 ENSG00000260123 ENSG00000260148 ENSG00000260152 ENSG00000260156 ENSG00000260159 ENSG00000260170 ENSG00000260173 ENSG00000260186 ENSG00000260209 ENSG00000260213 ENSG00000260219 ENSG00000260233 ENSG00000260239 ENSG00000260240 ENSG00000260249 ENSG00000260265 ENSG00000260274 ENSG00000260281 ENSG00000260282 ENSG00000260285 ENSG00000260289 ENSG00000260328 ENSG00000260341 ENSG00000260342
ENSG00000260345 ENSG00000260352 ENSG00000260371 ENSG00000260375 ENSG00000260395 ENSG00000260404 ENSG00000260413 ENSG00000260420 ENSG00000260430 ENSG00000260443 ENSG00000260455 ENSG00000260475 ENSG00000260479 ENSG00000260493 ENSG00000260498 ENSG00000260519 ENSG00000260526 ENSG00000260537 ENSG00000260565 ENSG00000260572 ENSG00000260584 ENSG00000260608 ENSG00000260622 ENSG00000260624 ENSG00000260641
ENSG00000260650 ENSG00000260657 ENSG00000260669 ENSG00000260678 ENSG00000260680 ENSG00000260682 ENSG00000260714 ENSG00000260729 ENSG00000260735 ENSG00000260742 ENSG00000260774 ENSG00000260778 ENSG00000260782 ENSG00000260803 ENSG00000260806 ENSG00000260812 ENSG00000260828 ENSG00000260846 ENSG00000260848 ENSG00000260851 ENSG00000260874 ENSG00000260889 ENSG00000260899 ENSG00000260905 ENSG00000260908
ENSG00000260910 ENSG00000260914 ENSG00000260924 ENSG00000260927 ENSG00000260944 ENSG00000260976 ENSG00000260984 ENSG00000260990 ENSG00000260991 ENSG00000260992 ENSG00000261002 ENSG00000261029 ENSG00000261045 ENSG00000261054 ENSG00000261067 ENSG00000261071 ENSG00000261072 ENSG00000261080 ENSG00000261084 ENSG00000261094 ENSG00000261130 ENSG00000261147 ENSG00000261151 ENSG00000261199 ENSG00000261202
ENSG00000261215 ENSG00000261220 ENSG00000261226 ENSG00000261227 ENSG00000261232 ENSG00000261235 ENSG00000261242 ENSG00000261265 ENSG00000261295 ENSG00000261299 ENSG00000261303 ENSG00000261313 ENSG00000261348 ENSG00000261349 ENSG00000261353 ENSG00000261410 ENSG00000261420 ENSG00000261423 ENSG00000261424 ENSG00000261427 ENSG00000261429 ENSG00000261431 ENSG00000261437 ENSG00000261459 ENSG00000261471
ENSG00000261485 ENSG00000261487 ENSG00000261496 ENSG00000261514 ENSG00000261553 ENSG00000261574 ENSG00000261575 ENSG00000261595 ENSG00000261604 ENSG00000261606 ENSG00000261635 ENSG00000261645 ENSG00000261691 ENSG00000261711 ENSG00000261714 ENSG00000261717 ENSG00000261727 ENSG00000261730 ENSG00000261732 ENSG00000261759 ENSG00000261761 ENSG00000261782 ENSG00000261793 ENSG00000261800 ENSG00000261804
ENSG00000261821 ENSG00000261832 ENSG00000261884 ENSG00000261886 ENSG00000262000 ENSG00000262001 ENSG00000262097 ENSG00000262099 ENSG00000262140 ENSG00000262248 ENSG00000262271 ENSG00000262294 ENSG00000262302 ENSG00000262304 ENSG00000262322 ENSG00000262352 ENSG00000262420 ENSG00000262481 ENSG00000262492 ENSG00000262539 ENSG00000262560 ENSG00000262583 ENSG00000262587 ENSG00000262619 ENSG00000262633
ENSG00000262660 ENSG00000262681 ENSG00000262691 ENSG00000262703 ENSG00000262708 ENSG00000262728 ENSG00000262759 ENSG00000262810 ENSG00000262831 ENSG00000262879 ENSG00000262898 ENSG00000262903 ENSG00000262962 ENSG00000262990 ENSG00000263017 ENSG00000263020 ENSG00000263063 ENSG00000263082 ENSG00000263096 ENSG00000263107 ENSG00000263179 ENSG00000263212 ENSG00000263293 ENSG00000263307 ENSG00000263312
ENSG00000263345 ENSG00000263368 ENSG00000263370 ENSG00000263435 ENSG00000263585 ENSG00000263627 ENSG00000263648 ENSG00000263682 ENSG00000263709 ENSG00000263809 ENSG00000263873 ENSG00000263884 ENSG00000263917 ENSG00000263934 ENSG00000263963 ENSG00000264029 ENSG00000264031 ENSG00000264057 ENSG00000264058 ENSG00000264070 ENSG00000264148 ENSG00000264187 ENSG00000264281 ENSG00000264300 ENSG00000264324
ENSG00000264345 ENSG00000264373 ENSG00000264435 ENSG00000264488 ENSG00000264538 ENSG00000264545 ENSG00000264589 ENSG00000264617 ENSG00000264630 ENSG00000264668 ENSG00000264714 ENSG00000264772 ENSG00000264834 ENSG00000264860 ENSG00000264914 ENSG00000264920 ENSG00000264958 ENSG00000265008 ENSG00000265028 ENSG00000265118 ENSG00000265125 ENSG00000265136 ENSG00000265257 ENSG00000265261 ENSG00000265298
ENSG00000265342 ENSG00000265451 ENSG00000265460 ENSG00000265472 ENSG00000265750 ENSG00000265798 ENSG00000265799 ENSG00000265815 ENSG00000265818 ENSG00000265883 ENSG00000265888 ENSG00000265907 ENSG00000266036 ENSG00000266086 ENSG00000266101 ENSG00000266149 ENSG00000266188 ENSG00000266256 ENSG00000266304 ENSG00000266306 ENSG00000266373 ENSG00000266416 ENSG00000266441 ENSG00000266473 ENSG00000266501
ENSG00000266527 ENSG00000266575 ENSG00000266604 ENSG00000266673 ENSG00000266708 ENSG00000266718 ENSG00000266824 ENSG00000266844 ENSG00000266858 ENSG00000266865 ENSG00000266904 ENSG00000266905 ENSG00000266910 ENSG00000266913 ENSG00000266929 ENSG00000266933 ENSG00000266946 ENSG00000266950 ENSG00000266954 ENSG00000266955 ENSG00000266959 ENSG00000266969 ENSG00000266978 ENSG00000266981 ENSG00000266984
ENSG00000266988 ENSG00000267001 ENSG00000267002 ENSG00000267022 ENSG00000267036 ENSG00000267046 ENSG00000267047 ENSG00000267048 ENSG00000267059 ENSG00000267082 ENSG00000267097 ENSG00000267102 ENSG00000267110 ENSG00000267120 ENSG00000267121 ENSG00000267140 ENSG00000267144 ENSG00000267147 ENSG00000267148 ENSG00000267150 ENSG00000267168 ENSG00000267173 ENSG00000267174 ENSG00000267178 ENSG00000267179
ENSG00000267180 ENSG00000267188 ENSG00000267191 ENSG00000267194 ENSG00000267228 ENSG00000267261 ENSG00000267265 ENSG00000267268 ENSG00000267278 ENSG00000267280 ENSG00000267282 ENSG00000267287 ENSG00000267292 ENSG00000267299 ENSG00000267312 ENSG00000267314 ENSG00000267315 ENSG00000267318 ENSG00000267321 ENSG00000267322 ENSG00000267325 ENSG00000267332 ENSG00000267334 ENSG00000267337 ENSG00000267340
ENSG00000267348 ENSG00000267359 ENSG00000267360 ENSG00000267375 ENSG00000267383 ENSG00000267384 ENSG00000267385 ENSG00000267395 ENSG00000267396 ENSG00000267402 ENSG00000267416 ENSG00000267422 ENSG00000267426 ENSG00000267432 ENSG00000267446 ENSG00000267452 ENSG00000267463 ENSG00000267472 ENSG00000267475 ENSG00000267477 ENSG00000267480 ENSG00000267517 ENSG00000267518 ENSG00000267519 ENSG00000267526
ENSG00000267530 ENSG00000267532 ENSG00000267550 ENSG00000267552 ENSG00000267561 ENSG00000267581 ENSG00000267582 ENSG00000267583 ENSG00000267591 ENSG00000267594 ENSG00000267598 ENSG00000267604 ENSG00000267623 ENSG00000267648 ENSG00000267653 ENSG00000267654 ENSG00000267658 ENSG00000267676 ENSG00000267685 ENSG00000267692 ENSG00000267699 ENSG00000267736 ENSG00000267737 ENSG00000267740 ENSG00000267745
ENSG00000267750 ENSG00000267751 ENSG00000267764 ENSG00000267775 ENSG00000267778 ENSG00000267800 ENSG00000267827 ENSG00000267852 ENSG00000267858 ENSG00000267874 ENSG00000267905 ENSG00000267952 ENSG00000267986 ENSG00000267990 ENSG00000268061 ENSG00000268100 ENSG00000268107 ENSG00000268133 ENSG00000268163 ENSG00000268173 ENSG00000268186 ENSG00000268230 ENSG00000268266 ENSG00000268279 ENSG00000268364
ENSG00000268400 ENSG00000268412 ENSG00000268510 ENSG00000268560 ENSG00000268564 ENSG00000268580 ENSG00000268614 ENSG00000268643 ENSG00000268711 ENSG00000268729 ENSG00000268744 ENSG00000268750 ENSG00000268784 ENSG00000268790 ENSG00000268797 ENSG00000268804 ENSG00000268858 ENSG00000268869 ENSG00000268870 ENSG00000268879 ENSG00000268889 ENSG00000268983 ENSG00000269014 ENSG00000269019 ENSG00000269025
ENSG00000269026 ENSG00000269035 ENSG00000269038 ENSG00000269054 ENSG00000269095 ENSG00000269107 ENSG00000269110 ENSG00000269139 ENSG00000269145 ENSG00000269172 ENSG00000269188 ENSG00000269236 ENSG00000269242 ENSG00000269243 ENSG00000269253 ENSG00000269303 ENSG00000269307 ENSG00000269352 ENSG00000269388 ENSG00000269403 ENSG00000269471 ENSG00000269473 ENSG00000269476 ENSG00000269483 ENSG00000269514
ENSG00000269516 ENSG00000269533 ENSG00000269540 ENSG00000269549 ENSG00000269565 ENSG00000269590 ENSG00000269622 ENSG00000269646 ENSG00000269680 ENSG00000269693 ENSG00000269711 ENSG00000269721 ENSG00000269741 ENSG00000269749 ENSG00000269763 ENSG00000269811 ENSG00000269859 ENSG00000269921 ENSG00000269939 ENSG00000269945 ENSG00000269961 ENSG00000269966 ENSG00000269968 ENSG00000269998 ENSG00000270008
ENSG00000270024 ENSG00000270069 ENSG00000270084 ENSG00000270093 ENSG00000270136 ENSG00000270149 ENSG00000270177 ENSG00000270204 ENSG00000270244 ENSG00000270249 ENSG00000270252 ENSG00000270269 ENSG00000270299 ENSG00000270316 ENSG00000270321 ENSG00000270330 ENSG00000270332 ENSG00000270344 ENSG00000270409 ENSG00000270412 ENSG00000270419 ENSG00000270421 ENSG00000270488 ENSG00000270500 ENSG00000270504
ENSG00000270513 ENSG00000270532 ENSG00000270562 ENSG00000270569 ENSG00000270578 ENSG00000270587 ENSG00000270588 ENSG00000270604 ENSG00000270605 ENSG00000270607 ENSG00000270611 ENSG00000270619 ENSG00000270632 ENSG00000270655 ENSG00000270666 ENSG00000270673 ENSG00000270682 ENSG00000270689 ENSG00000270691 ENSG00000270705 ENSG00000270712 ENSG00000270713 ENSG00000270714 ENSG00000270726 ENSG00000270729
ENSG00000270748 ENSG00000270761 ENSG00000270764 ENSG00000270775 ENSG00000270780 ENSG00000270788 ENSG00000270798 ENSG00000270811 ENSG00000270839 ENSG00000270842 ENSG00000270846 ENSG00000270858 ENSG00000270866 ENSG00000270868 ENSG00000270876 ENSG00000270889 ENSG00000270893 ENSG00000270896 ENSG00000270954 ENSG00000270969 ENSG00000270975 ENSG00000270982 ENSG00000270997 ENSG00000271002 ENSG00000271028
ENSG00000271040 ENSG00000271048 ENSG00000271064 ENSG00000271077 ENSG00000271086 ENSG00000271099 ENSG00000271119 ENSG00000271128 ENSG00000271129 ENSG00000271173 ENSG00000271180 ENSG00000271192 ENSG00000271200 ENSG00000271202 ENSG00000271216 ENSG00000271240 ENSG00000271248 ENSG00000271251 ENSG00000271269 ENSG00000271299 ENSG00000271332 ENSG00000271335 ENSG00000271343 ENSG00000271349 ENSG00000271353
ENSG00000271357 ENSG00000271361 ENSG00000271369 ENSG00000271378 ENSG00000271380 ENSG00000271395 ENSG00000271414 ENSG00000271428 ENSG00000271430 ENSG00000271443 ENSG00000271474 ENSG00000271477 ENSG00000271482 ENSG00000271486 ENSG00000271490 ENSG00000271495 ENSG00000271500 ENSG00000271508 ENSG00000271509 ENSG00000271526 ENSG00000271536 ENSG00000271538 ENSG00000271543 ENSG00000271560 ENSG00000271576
ENSG00000271581 ENSG00000271596 ENSG00000271612 ENSG00000271616 ENSG00000271621 ENSG00000271625 ENSG00000271631 ENSG00000271680 ENSG00000271707 ENSG00000271714 ENSG00000271727 ENSG00000271741 ENSG00000271749 ENSG00000271758 ENSG00000271779 ENSG00000271784 ENSG00000271849 ENSG00000271853 ENSG00000271855 ENSG00000271857 ENSG00000271874 ENSG00000271880 ENSG00000271888 ENSG00000271918 ENSG00000271938
ENSG00000271943 ENSG00000271949 ENSG00000271980 ENSG00000271991 ENSG00000272021 ENSG00000272053 ENSG00000272057 ENSG00000272081 ENSG00000272086 ENSG00000272104 ENSG00000272139 ENSG00000272145 ENSG00000272146 ENSG00000272154 ENSG00000272162 ENSG00000272166 ENSG00000272170 ENSG00000272172 ENSG00000272192 ENSG00000272195 ENSG00000272205 ENSG00000272237 ENSG00000272250 ENSG00000272259 ENSG00000272269
ENSG00000272273 ENSG00000272277 ENSG00000272282 ENSG00000272297 ENSG00000272298 ENSG00000272383 ENSG00000272384 ENSG00000272410 ENSG00000272436 ENSG00000272438 ENSG00000272459 ENSG00000272476 ENSG00000272502 ENSG00000272508 ENSG00000272523 ENSG00000272524 ENSG00000272525 ENSG00000272554 ENSG00000272556 ENSG00000272562 ENSG00000272601 ENSG00000272617 ENSG00000272619 ENSG00000272639 ENSG00000272645
ENSG00000272647 ENSG00000272657 ENSG00000272661 ENSG00000272662 ENSG00000272663 ENSG00000272677 ENSG00000272679 ENSG00000272692 ENSG00000272693 ENSG00000272694 ENSG00000272721 ENSG00000272724 ENSG00000272734 ENSG00000272741 ENSG00000272752 ENSG00000272762 ENSG00000272772 ENSG00000272789 ENSG00000272822 ENSG00000272834 ENSG00000272853 ENSG00000272865 ENSG00000272869 ENSG00000272888 ENSG00000272894
ENSG00000272896 ENSG00000272911 ENSG00000272916 ENSG00000272921 ENSG00000272931 ENSG00000272933 ENSG00000272967 ENSG00000272969 ENSG00000272980 ENSG00000272994 ENSG00000273004 ENSG00000273007 ENSG00000273015 ENSG00000273025 ENSG00000273046 ENSG00000273047 ENSG00000273049 ENSG00000273062 ENSG00000273066 ENSG00000273084 ENSG00000273106 ENSG00000273112 ENSG00000273129 ENSG00000273154 ENSG00000273155
ENSG00000273167 ENSG00000273179 ENSG00000273184 ENSG00000273189 ENSG00000273217 ENSG00000273249 ENSG00000273259 ENSG00000273269 ENSG00000273270 ENSG00000273272 ENSG00000273291 ENSG00000273297 ENSG00000273299 ENSG00000273331 ENSG00000273340 ENSG00000273341 ENSG00000273345 ENSG00000273360 ENSG00000273432 ENSG00000273472 ENSG00000273512 ENSG00000273537 ENSG00000273541 ENSG00000273571 ENSG00000273586
ENSG00000273596 ENSG00000273621 ENSG00000273623 ENSG00000273654 ENSG00000273658 ENSG00000273674 ENSG00000273701 ENSG00000273712 ENSG00000273721 ENSG00000273724 ENSG00000273734 ENSG00000273736 ENSG00000273750 ENSG00000273784 ENSG00000273796 ENSG00000273812 ENSG00000273885 ENSG00000273961 ENSG00000273998 ENSG00000274004 ENSG00000274006 ENSG00000274020 ENSG00000274064 ENSG00000274086 ENSG00000274121
ENSG00000274127 ENSG00000274150 ENSG00000274173 ENSG00000274197 ENSG00000274225 ENSG00000274242 ENSG00000274259 ENSG00000274293 ENSG00000274321 ENSG00000274322 ENSG00000274347 ENSG00000274396 ENSG00000274430 ENSG00000274500 ENSG00000274605 ENSG00000274709 ENSG00000274717 ENSG00000274732 ENSG00000274740 ENSG00000274748 ENSG00000274755 ENSG00000274760 ENSG00000274798 ENSG00000274827 ENSG00000274836
ENSG00000274845 ENSG00000274864 ENSG00000274874 ENSG00000274878 ENSG00000274884 ENSG00000274915 ENSG00000274919 ENSG00000274922 ENSG00000274934 ENSG00000274944 ENSG00000274949 ENSG00000275001 ENSG00000275011 ENSG00000275038 ENSG00000275069 ENSG00000275103 ENSG00000275121 ENSG00000275146 ENSG00000275198 ENSG00000275201 ENSG00000275294 ENSG00000275315 ENSG00000275348 ENSG00000275361 ENSG00000275372
ENSG00000275386 ENSG00000275400 ENSG00000275406 ENSG00000275419 ENSG00000275437 ENSG00000275461 ENSG00000275468 ENSG00000275515 ENSG00000275559 ENSG00000275589 ENSG00000275613 ENSG00000275630 ENSG00000275634 ENSG00000275645 ENSG00000275646 ENSG00000275674 ENSG00000275693 ENSG00000275772 ENSG00000275784 ENSG00000275801 ENSG00000275827 ENSG00000275834 ENSG00000275839 ENSG00000275871 ENSG00000275905
ENSG00000275944 ENSG00000275945 ENSG00000275948 ENSG00000275981 ENSG00000276015 ENSG00000276064 ENSG00000276067 ENSG00000276087 ENSG00000276089 ENSG00000276107 ENSG00000276116 ENSG00000276140 ENSG00000276141 ENSG00000276150 ENSG00000276179 ENSG00000276185 ENSG00000276206 ENSG00000276208 ENSG00000276233 ENSG00000276302 ENSG00000276362 ENSG00000276388 ENSG00000276418 ENSG00000276490 ENSG00000276496
ENSG00000276528 ENSG00000276535 ENSG00000276556 ENSG00000276576 ENSG00000276609 ENSG00000276632 ENSG00000276670 ENSG00000276673 ENSG00000276678 ENSG00000276680 ENSG00000276685 ENSG00000276690 ENSG00000276706 ENSG00000276718 ENSG00000276771 ENSG00000276784 ENSG00000276805 ENSG00000276873 ENSG00000276923 ENSG00000276945 ENSG00000276958 ENSG00000276991 ENSG00000277013 ENSG00000277035 ENSG00000277041
ENSG00000277072 ENSG00000277108 ENSG00000277112 ENSG00000277142 ENSG00000277143 ENSG00000277188 ENSG00000277192 ENSG00000277206 ENSG00000277227 ENSG00000277269 ENSG00000277320 ENSG00000277397 ENSG00000277427 ENSG00000277444 ENSG00000277447 ENSG00000277460 ENSG00000277465 ENSG00000277466 ENSG00000277486 ENSG00000277493 ENSG00000277496 ENSG00000277502 ENSG00000277511 ENSG00000277524 ENSG00000277542
ENSG00000277563 ENSG00000277568 ENSG00000277583 ENSG00000277599 ENSG00000277602 ENSG00000277653 ENSG00000277694 ENSG00000277715 ENSG00000277718 ENSG00000277755 ENSG00000277764 ENSG00000277782 ENSG00000277828 ENSG00000277830 ENSG00000277916 ENSG00000277922 ENSG00000277967 ENSG00000277981 ENSG00000277994 ENSG00000278004 ENSG00000278013 ENSG00000278029 ENSG00000278041 ENSG00000278050 ENSG00000278077
ENSG00000278083 ENSG00000278144 ENSG00000278200 ENSG00000278217 ENSG00000278234 ENSG00000278236 ENSG00000278275 ENSG00000278283 ENSG00000278324 ENSG00000278334 ENSG00000278382 ENSG00000278388 ENSG00000278400 ENSG00000278404 ENSG00000278408 ENSG00000278451 ENSG00000278498 ENSG00000278513 ENSG00000278526 ENSG00000278572 ENSG00000278593 ENSG00000278621 ENSG00000278643 ENSG00000278650 ENSG00000278681
ENSG00000278708 ENSG00000278754 ENSG00000278773 ENSG00000278791 ENSG00000278819 ENSG00000278863 ENSG00000278865 ENSG00000278866 ENSG00000278883 ENSG00000278885 ENSG00000278892 ENSG00000278896 ENSG00000278905 ENSG00000278908 ENSG00000278909 ENSG00000278914 ENSG00000278915 ENSG00000278922 ENSG00000278934 ENSG00000278939 ENSG00000278949 ENSG00000278951 ENSG00000278952 ENSG00000278953 ENSG00000278954
ENSG00000278962 ENSG00000278963 ENSG00000278964 ENSG00000278965 ENSG00000278966 ENSG00000278977 ENSG00000278980 ENSG00000278982 ENSG00000278985 ENSG00000278986 ENSG00000278987 ENSG00000278991 ENSG00000278992 ENSG00000278993 ENSG00000278997 ENSG00000278999 ENSG00000279002 ENSG00000279004 ENSG00000279005 ENSG00000279010 ENSG00000279015 ENSG00000279021 ENSG00000279022 ENSG00000279023 ENSG00000279025
ENSG00000279026 ENSG00000279029 ENSG00000279033 ENSG00000279035 ENSG00000279036 ENSG00000279040 ENSG00000279048 ENSG00000279056 ENSG00000279059 ENSG00000279063 ENSG00000279065 ENSG00000279066 ENSG00000279068 ENSG00000279069 ENSG00000279074 ENSG00000279075 ENSG00000279076 ENSG00000279082 ENSG00000279086 ENSG00000279093 ENSG00000279097 ENSG00000279109 ENSG00000279114 ENSG00000279118 ENSG00000279119
ENSG00000279123 ENSG00000279126 ENSG00000279128 ENSG00000279129 ENSG00000279137 ENSG00000279140 ENSG00000279142 ENSG00000279155 ENSG00000279157 ENSG00000279161 ENSG00000279164 ENSG00000279166 ENSG00000279171 ENSG00000279173 ENSG00000279174 ENSG00000279179 ENSG00000279183 ENSG00000279189 ENSG00000279196 ENSG00000279198 ENSG00000279203 ENSG00000279204 ENSG00000279205 ENSG00000279212 ENSG00000279221
ENSG00000279222 ENSG00000279227 ENSG00000279233 ENSG00000279235 ENSG00000279243 ENSG00000279248 ENSG00000279250 ENSG00000279253 ENSG00000279255 ENSG00000279257 ENSG00000279259 ENSG00000279262 ENSG00000279268 ENSG00000279271 ENSG00000279273 ENSG00000279275 ENSG00000279277 ENSG00000279281 ENSG00000279282 ENSG00000279283 ENSG00000279289 ENSG00000279300 ENSG00000279302 ENSG00000279304 ENSG00000279306
ENSG00000279315 ENSG00000279320 ENSG00000279322 ENSG00000279329 ENSG00000279336 ENSG00000279337 ENSG00000279340 ENSG00000279344 ENSG00000279348 ENSG00000279353 ENSG00000279357 ENSG00000279362 ENSG00000279368 ENSG00000279369 ENSG00000279373 ENSG00000279376 ENSG00000279378 ENSG00000279384 ENSG00000279401 ENSG00000279403 ENSG00000279405 ENSG00000279407 ENSG00000279409 ENSG00000279412 ENSG00000279422
ENSG00000279423 ENSG00000279430 ENSG00000279431 ENSG00000279446 ENSG00000279447 ENSG00000279450 ENSG00000279460 ENSG00000279473 ENSG00000279476 ENSG00000279482 ENSG00000279487 ENSG00000279488 ENSG00000279489 ENSG00000279491 ENSG00000279505 ENSG00000279513 ENSG00000279518 ENSG00000279520 ENSG00000279524 ENSG00000279526 ENSG00000279528 ENSG00000279531 ENSG00000279539 ENSG00000279544 ENSG00000279567
ENSG00000279569 ENSG00000279576 ENSG00000279581 ENSG00000279584 ENSG00000279586 ENSG00000279590 ENSG00000279591 ENSG00000279592 ENSG00000279599 ENSG00000279601 ENSG00000279602 ENSG00000279605 ENSG00000279613 ENSG00000279619 ENSG00000279628 ENSG00000279629 ENSG00000279630 ENSG00000279631 ENSG00000279632 ENSG00000279635 ENSG00000279641 ENSG00000279642 ENSG00000279644 ENSG00000279649 ENSG00000279660
ENSG00000279663 ENSG00000279673 ENSG00000279679 ENSG00000279683 ENSG00000279689 ENSG00000279691 ENSG00000279692 ENSG00000279696 ENSG00000279698 ENSG00000279699 ENSG00000279701 ENSG00000279702 ENSG00000279708 ENSG00000279713 ENSG00000279716 ENSG00000279719 ENSG00000279737 ENSG00000279742 ENSG00000279752 ENSG00000279753 ENSG00000279755 ENSG00000279757 ENSG00000279764 ENSG00000279767 ENSG00000279771
ENSG00000279775 ENSG00000279777 ENSG00000279781 ENSG00000279786 ENSG00000279789 ENSG00000279790 ENSG00000279794 ENSG00000279799 ENSG00000279803 ENSG00000279809 ENSG00000279813 ENSG00000279815 ENSG00000279816 ENSG00000279821 ENSG00000279825 ENSG00000279827 ENSG00000279837 ENSG00000279840 ENSG00000279846 ENSG00000279850 ENSG00000279858 ENSG00000279859 ENSG00000279862 ENSG00000279865 ENSG00000279879
ENSG00000279881 ENSG00000279886 ENSG00000279901 ENSG00000279907 ENSG00000279908 ENSG00000279917 ENSG00000279925 ENSG00000279939 ENSG00000279942 ENSG00000279946 ENSG00000279962 ENSG00000279965 ENSG00000279971 ENSG00000279976 ENSG00000279983 ENSG00000279985 ENSG00000279986 ENSG00000279988 ENSG00000279989 ENSG00000279992 ENSG00000279993 ENSG00000280003 ENSG00000280010 ENSG00000280014 ENSG00000280015
ENSG00000280020 ENSG00000280024 ENSG00000280032 ENSG00000280037 ENSG00000280040 ENSG00000280042 ENSG00000280046 ENSG00000280048 ENSG00000280050 ENSG00000280053 ENSG00000280060 ENSG00000280073 ENSG00000280077 ENSG00000280083 ENSG00000280088 ENSG00000280092 ENSG00000280099 ENSG00000280104 ENSG00000280107 ENSG00000280110 ENSG00000280122 ENSG00000280124 ENSG00000280128 ENSG00000280129 ENSG00000280132
ENSG00000280138 ENSG00000280139 ENSG00000280140 ENSG00000280141 ENSG00000280143 ENSG00000280151 ENSG00000280152 ENSG00000280154 ENSG00000280155 ENSG00000280157 ENSG00000280161 ENSG00000280163 ENSG00000280166 ENSG00000280177 ENSG00000280182 ENSG00000280186 ENSG00000280187 ENSG00000280194 ENSG00000280198 ENSG00000280205 ENSG00000280217 ENSG00000280219 ENSG00000280221 ENSG00000280222 ENSG00000280229
ENSG00000280232 ENSG00000280233 ENSG00000280239 ENSG00000280247 ENSG00000280265 ENSG00000280266 ENSG00000280269 ENSG00000280270 ENSG00000280277 ENSG00000280283 ENSG00000280291 ENSG00000280295 ENSG00000280298 ENSG00000280302 ENSG00000280303 ENSG00000280305 ENSG00000280309 ENSG00000280311 ENSG00000280320 ENSG00000280321 ENSG00000280325 ENSG00000280326 ENSG00000280331 ENSG00000280332 ENSG00000280333
ENSG00000280351 ENSG00000280352 ENSG00000280354 ENSG00000280357 ENSG00000280362 ENSG00000280363 ENSG00000280365 ENSG00000280367 ENSG00000280380 ENSG00000280385 ENSG00000280394 ENSG00000280398 ENSG00000280400 ENSG00000280401 ENSG00000280414 ENSG00000280416 ENSG00000280417 ENSG00000280420 ENSG00000280422 ENSG00000280423 ENSG00000280426 ENSG00000280432 ENSG00000280435 ENSG00000280440 ENSG00000280453

Factor: NR3C1 (nuclear receptor subfamily 3 group C member 1)
